Organism: Saccharomyces cerevisiae S288C
Source: Alliance of Genome Resources disease annotations
Evidence codes: IEA electronic annotation

Associated genes (1):
- IDH1 (isocitrate dehydrogenase (NAD(+)) IDH1): implicated via orthology, IEA based on IDH3B (Hsa)

Disease: retinitis pigmentosa 46
A retinitis pigmentosa that has material basis in mutation in the IDH3B gene on chromosome 20p13.
Identifier: DOID:0110409
Synonyms: autosomal recessive retinitis pigmentosa, IDH3B-related; IDH3B-RELATED CONDITION; IDH3B-RELATED DISORDERS; RP46
Parent terms: is a retinitis pigmentosa
